collagen trimer (GO:0005581)
Mus musculus, miEAA, GO Annotations indirect mature

microRNAs (6):
mmu-let-7e-5p mmu-let-7i-5p mmu-miR-124-3p mmu-miR-29a-3p mmu-miR-29b-1-5p mmu-miR-29b-3p
